Organism: Gallus gallus
Source: miEAA, miRBase Seed family mature

microRNAs (1):
- gga-miR-12233-3p

microRNA set: GUCCGUG
